# Fructosuria

Organism: Rattus norvegicus
Source: PathWhiz, Enrichment Map gene sets
Note: members projected from human orthologs

Genes (5):
Tpi1l2, Aldob, Pfkm, Aldoc, Fbp2

Identifier: PW121881
